Gene set: enamel
Species: Homo sapiens
Database: Harmonizome dataset GeneRIF Biological Term Annotations
Set type: biological term
Association: gene-biological term associations from literature-supported statements describing functions of genes
Measurement: association by literature curation

Genes (31):
- DLX3 (distal-less homeobox 3)
- HRAS (HRas proto-oncogene, GTPase)
- BGLAP (bone gamma-carboxyglutamate protein)
- DSPP (dentin sialophosphoprotein)
- MMP20 (matrix metallopeptidase 20)
- VEGFA (vascular endothelial growth factor A)
- KLK4 (kallikrein related peptidase 4)
- SACK1H (scaffolding CK1 anchoring protein H)
- STAT1 (signal transducer and activator of transcription 1)
- MET (MET proto-oncogene, receptor tyrosine kinase)
- TGFB1 (transforming growth factor beta 1)
- WDR72 (WD repeat domain 72)
- BAX (BCL2 associated X, apoptosis regulator)
- HSPB1 (heat shock protein family B (small) member 1)
- FAM20A (FAM20A golgi associated secretory pathway pseudokinase)
- SLC24A4 (solute carrier family 24 member 4)
- ENAM (enamelin)
- ORAI1 (ORAI calcium release-activated calcium modulator 1)
- EGFR (epidermal growth factor receptor)
- STIM1 (stromal interaction molecule 1)
- CNNM4 (cyclin and CBS domain divalent metal cation transport mediator 4)
- ESRRB (estrogen related receptor beta)
- NF1 (neurofibromin 1)
- LAMA3 (laminin subunit alpha 3)
- ARHGAP6 (Rho GTPase activating protein 6)
- WNT5A (Wnt family member 5A)
- AMELX (amelogenin X-linked)
- PLAU (plasminogen activator, urokinase)
- HPX (hemopexin)
- COL18A1 (collagen type XVIII alpha 1 chain)
- BCL2 (BCL2 apoptosis regulator)
